lymphoblast
Homo sapiens, Harmonizome dataset GeneRIF Biological Term Annotations

Often referred to as a blast cell. Unlike other usages of the suffix -blast a lymphoblast is a further differentiation of a lymphocyte, T- or B-, occasioned by an antigenic stimulus. The lymphoblast usually develops by enlargement of a lymphocyte, active re-entry to the S phase of the cell cycle, mitogenesis and production of much m-RNA and ribosomes. (BRENDA Tissue and Enzyme Source Ontology, BTO_0000772)

Set type: biological term
Association: gene-biological term associations from literature-supported statements describing functions of genes
Measurement: association by literature curation

Genes (15):
BCL2L11, BRCA1, CDKN2A, CHD1L, CXCR4, CYBA, H2AX, IL2, ITGB1, KCNH2, NEWENTRY, PRPF31, PRPF8, RAD51, UHMK1
